Organism: Homo sapiens
Source: Rat Genome Database disease ontology annotations
Evidence codes: IAGP association of genotype and phenotype

Genes annotated directly (1):
- CEP83 (centrosomal protein 83): IAGP from ClinVar; IAGP from OMIM; IAGP from ClinVar PMID:16199547; 5 more

Disease: nephronophthisis 18
A nephronophthisis that has material basis in homozygous or compound heterozygous mutation in the CEP83 gene on chromosome 12q22.
Identifier: DOID:0111125
Synonyms: CEP83-RELATED CONDITION; NPHP18
Parent terms: is a nephronophthisis
